# PMC4065264-supp G3.113.009936 TableS11.xls-Target Corr Down-Reg miRs-Unnamed 2

Organism: Homo sapiens
Source: Enrichr library Rummagene signatures
Set type: gene sets mined from supplementary tables of open-access papers
Resource: https://rummagene.com/

Labelled down (731):
ABCA3 ABCA6 ABI1 ABTB1 ACAP2 ACVR1B ADAM8 ADPGK ADRB3 ADRM1 AGER AGFG1 AGO2 AGTRAP AIF1 AKAP10 AKAP7 AKIRIN1 ALKBH3 ALPK2 AMD1 AMPD2 ANKFY1 ANKRD13A ANKRD22
ANKRD28 ANKRD49 ANTXR2 AP5Z1 APOBR APRT ARAP3 ARCN1 ARF1 ARHGAP17 ARHGAP35 ARHGEF11 ARL6IP6 ARPC5 ARRDC1 ARRDC2 ARRDC4 ATAD2B ATF1 ATG4B ATP1B4 ATP2A2 ATXN7L3 AZI2 B4GALT1
BATF BAZ2A BCAR3 BCL2L11 BECN1 BHLHE40 BIN3 BIRC3 BLCAP BRAF BRF1 BRF2 BTG1 BTG2 C1R C3AR1 C5AR2 C8orf44-SGK3 CACHD1 CALR CAPZA1 CASP8 CASTOR1 CBX6 CCDC112
CCDC137 CCDC90B CCDC97 CCL18 CCL20 CCL3 CCL3L1 CCL3L3 CCL5 CD14 CD5 CD72 CD82 CDA CDC42SE1 CDKN1A CDKN1B CDR2 CDS2 CEP350 CFL1 CFTR CHD1 CHD4 CHERP
CHMP1A CHMP2A CHRNE CHST15 CIPC CIRBP CISH CLCN7 CLEC10A CLIP1 CLK2 CLK3 CMTR1 CNNM4 CNP COG3 COPS8 COPZ1 CORO6 COTL1 COX19 CREB1 CREBL2 CREBZF CRTC2
CSNK1D CSNK1G1 CTDSP1 CTDSP2 CXCL10 CXCL13 CXCL16 CYBB CYP51A1 CYTH4 DAPP1 DAZAP2 DCAF12 DCP1A DCPS DDA1 DDIT4 DDN DDX19A DDX39A DENND3 DGAT2 DHX8 DIABLO DIP2B
DKC1 DOP1B DPF2 DTX1 DTX2 DYSF ECE1 EDN1 EEF2 EFHD2 EFTUD2 EGLN2 EGLN3 EHD4 EID2 EIF1 EIF2B5 EIF4H ELL2 ELOVL1 ELOVL5 EMD ENPP4 ENSA EOGT
ESRRA ESS2 F3 FADD FAM167B FAM32A FAR1 FAR2 FBRS FBXL14 FBXL17 FBXO39 FCGR3A FCGR3B FCN1 FCN2 FEM1A FGD4 FLOT1 FMNL3 FMR1 FNBP1 FOS FOSB FOSL2
FOXRED1 FRMD4A FRMD4B FSCN1 FTSJ1 FUS FXYD5 FZD1 G0S2 GAB3 GABARAP GALC GALNT2 GARIN4 GDA GJB2 GJC1 GLYR1 GMEB2 GMFB GNAI2 GNAT2 GNB1 GNG4 GNPTG
GOLGA7 GOLPH3 GOSR2 GPATCH3 GPR4 GPX3 GRINA GRWD1 GTF2H1 GTPBP1 GTPBP2 H2AC25 H2AJ HAAO HBEGF HCFC2 HCLS1 HDAC1 HLA-DMB HLX HM13 HMGCR HMGCS1 HNRNPD HNRNPK
HNRNPU HSD17B12 HSD3B7 HYAL2 ID2 IER2 IFI44L IFITM5 IFNAR1 IFNAR2 IKBKB IKBKG IL10 IL10RB IL1A IL1B IL1RN IL2RG INSIG1 INTS4 INTS6 IPO9 IQGAP1 IRAG1 IRAK1
IRAK4 IRF1 IRF5 ITFG2 ITGB7 ITM2C ITPRID2 JARID2 JMJD1C JOSD1 JUN KAT5 KCNE4 KCNJ2 KCTD20 KCTD5 KEAP1 KHDC4 KHNYN KLF4 KLHL2 KLHL8 KMT2E KRR1 L3MBTL3
LAMP1 LAMTOR3 LAP3 LAT LDLR LENG8 LFNG LGALS3BP LGALS9 LGALS9B LGALS9C LHFPL4 LITAF LLGL1 LPAR3 LRP10 LTA LTB4R LTBR LTO1 LYST M6PR MAFF MAFG MAN2A2
MAP2K3 MAP2K4 MAP3K7 MAP3K8 MAPK10 MAPK13 MAPK8 MAPKAPK3 MBOAT7 MCL1 MCRS1 MED22 MEF2D METTL1 MFAP1 MIA MICU1 MIEF1 MIER1 MIER2 MMGT1 MOB1A MOB3C MOCS3 MPDU1
MPHOSPH8 MPP1 MREG MRPL52 MRTO4 MSMO1 MSN MST1R MTCH2 MTSS1 MVD MXD1 MXI1 MYNN MYO9B NAA60 NAB2 NAIF1 NAPG NCBP1 NCBP2 NCBP2L NDE1 NDEL1 NDUFB2
NECAP1 NFKBIE NGF NLGN3 NLK NOD2 NR1I2 NR1I3 NR2C2AP NRAS NRBF2 NRIP3 NRN1 NUDCD3 NUDT1 NUDT3 NUDT4 NUP188 NUPR1 NXF1 OAF OPALIN ORAI2 OSTF1 OSTM1
P2RY13 P2RY2 PACSIN2 PAM PANK3 PAPOLA PARP11 PBX2 PCGF5 PCMTD1 PCSK7 PDCD1 PDCL PDE2A PDE4B PDXDC1 PDXDC2P PFKFB3 PGAM5 PGS1 PHC2 PHF11 PHKG1 PIAS1 PIK3AP1
PIP5K1A PISD PITPNA PITPNB PITPNM1 PKNOX1 PLCG2 PLEKHB2 PLEKHG3 PLEKHM2 PLEKHO2 PNKD POLR3A POP1 PPP1R11 PPP1R16B PPP1R18 PPP1R8 PPP2R5A PPP4R3B PPP6R3 PRDM1 PRDX6 PRKAB1 PRPF18
PRPF38A PSEN1 PSMB8 PSTPIP1 PSTPIP2 PTAFR PTBP1 PTGES PTMA PTMS PTPN1 PTPN9 PUM1 PUS1 PWP2 PYCR2 PYM1 QRICH1 QTMAN RAB37 RAB40C RAB5C RAB8A RABGAP1L RANBP2
RAP1A RAP1GAP RAP2B RASA3 RASA4 RASA4B RBBP5 RBM12 RCHY1 REEP3 RELT REXO4 RGS16 RHBDD1 RHOB RING1 RIOK3 RNASEH2B RND1 RNF11 RNF114 RNF126 RNF149 RNF166 RNF185
RNF2 RNF20 RNF220 RNF4 RNF5 RNPS1 RO60 RPH3A RPL21 RPRD1B RRAGC RRN3 RRN3P2 RSAD2 RSPRY1 RUBCNL S100A9 SBDS SBNO2 SC5D SCARA5 SCARB1 SCN4B SCYL3 SDCBP
SDF2 SEC61A2 SECISBP2 SEH1L SELPLG SEMA4D SENP2 SERPINB9 SERPINE1 SF1 SF3B1 SFN SFPQ SGK1 SGK3 SH3TC1 SHC1 SHISA5 SIPA1 SIRPA SIRT1 SKAP2 SLA SLAMF7 SLAMF8
SLC10A1 SLC11A1 SLC16A3 SLC1A5 SLC20A1 SLC25A25 SLC25A29 SLC25A44 SLC2A1 SLC2A14 SLC2A3 SLC30A7 SLC34A1 SLC35A2 SLC35A5 SLC35E1 SLC35E3 SLC38A2 SLC45A4 SLC46A2 SLC6A2 SLC6A9 SLC8B1 SMARCD2 SMG1
SMG5 SMG6 SMG7 SNF8 SNRPB2 SNW1 SNX10 SNX18 SNX9 SOAT1 SP140 SP140L SP2 SPATA13 SPATA2 SPRY1 SPTLC2 SPTSSA SQLE SRRD SS18L1 ST3GAL3 ST6GALNAC2 STARD3 STAT2
STAT3 STK10 STK38L STK4 STRN3 STX4 STX5 STX6 STX7 STXBP1 SUB1 SUDS3 SUPT4H1 SUPT6H SUSD1 SYMPK SYNC SYPL1 TAB2 TAP1 TAPBP TARS1 TBC1D1 TBC1D14 TDG
TFE3 TGM2 THY1 TICAM2 TIMP1 TJAP1 TLE3 TLK2 TLR2 TM2D2 TM9SF3 TMBIM1 TMBIM4 TMED9 TMEM106A TMEM115 TMEM140 TMEM168 TMEM170A TMEM198 TMEM38A TMEM41B TMEM50A TMEM50B TMEM87A
TNF TNFSF9 TNIP1 TNS1 TOE1 TOX4 TP53 TRABD TRADD TRAF1 TRAF7 TRANK1 TRAPPC2L TREM1 TRIB1 TRMT13 TRPS1 TSKU TSPAN13 TSPYL1 TSPYL6 TSSC4 TTC14 TTC19 UBE2A
UBE2D1 UBE2D2 UBE2I UBE2L6 UBE3C UBTD1 UBTD2 UCN UNK UPK3B URGCP USF1 VAT1L VEGFA VPS26A VPS4B VPS54 VTI1A VWA3B WAPL WASF2 WDR20 WDR3 WDR4 WHR1
WSB2 WWP2 XBP1 XKR8 YPEL5 YRDC YWHAB YY1 ZBP1 ZBTB44 ZC3H12A ZC3H15 ZDHHC17 ZDHHC18 ZDHHC20 ZDHHC3 ZFAND2A ZFAND3 ZFP36 ZFP36L1 ZFYVE1 ZFYVE27 ZGPAT ZMYM5 ZNF148
ZNF263 ZNF341 ZNF385A ZNF784 ZRANB1 ZSWIM7

Study: PMC4065264
